seryl-tRNA aminoacylation
Candidozyma auris, Gene Ontology annotations

The process of coupling serine to seryl-tRNA, catalyzed by seryl-tRNA synthetase. The seryl-tRNA synthetase is a class-II synthetase. The activated amino acid is transferred to the 3'-OH group of a serine-accetping tRNA.

Identifier: GO:0006434
Parent terms: is a tRNA aminoacylation for protein translation
Aspect: biological process
Evidence codes: IEA electronic annotation

Genes annotated directly (3):
- B9J08_000522: acts upstream of or within, IEA
- CJI97_000524: acts upstream of or within, IEA
- CJI97_005141: acts upstream of or within, IEA
